16115948-Table2
Homo sapiens, Harmonizome dataset GeneSigDB Published Gene Signatures

Study: PMID:16115948
Link: http://genesigdb.org/genesigdb/signaturedetail.jsp?signatureId=16115948-Table2
Set type: PubMedID
Association: gene-PubMedID associations by PubMedID of publication reporting gene signature
Measurement: association by data aggregation

Genes (38):
LGALS1, EIF3D, MRPL57, CBX1, TAF10, SNU13, IGHM, RPL10A, DEK, UQCR11, GDI2, PLAAT4, COL5A2, PRMT1, AFTPH, CLEC2D, GMNN, CTR9, IDO1, RAD23A, ARPC2, RPS6, COPB1, PSMB2, AP3S1,
HNRNPA0, ARHGDIB, FSTL1, RPL31, ILF2, GSTO1, RPS27, NRDC, TMED9, NDUFS8, AP1M2, UBE2N, PCBP2
